Phenotype: Insulin receptor antibody positivity
Species: Homo sapiens
Database: Human Phenotype Ontology gene annotations
Description: The presence of autoantibodies (immunoglobulins) in the serum that react against the insulin receptor.
Identifier: HP:0031104
Parent terms: is a Autoimmune antibody positivity

Genes with this phenotype in their diseases (2):
- FOXP3 (forkhead box P3): Immune dysregulation-polyendocrinopathy-enteropathy-X-linked syndrome (ORPHA:37042, occasional)
- ITCH (itchy E3 ubiquitin protein ligase): Syndromic multisystem autoimmune disease due to Itch deficiency (ORPHA:228426, occasional)
